Organism: Homo sapiens
Source: DISEASES (Jensen lab), experiments channel; confidence from 1 to 5

Genes annotated directly (2):
- MUC21 (mucin 21, cell surface associated): confidence 1, TIGA
- MUC22 (mucin 22): confidence 1, TIGA

Genes annotated directly: confidence 2, TIGA (14):
- PSORS1C1 (psoriasis susceptibility 1 candidate 1)
- MICB (MHC class I polypeptide-related sequence B)
- MCCD1 (mitochondrial coiled-coil domain 1)
- PSORS1C2 (psoriasis susceptibility 1 candidate 2)
- LTA (lymphotoxin alpha)
- DDX39B (DExD-box helicase 39B)
- POU5F1 (POU class 5 homeobox 1)
- TCF19 (transcription factor 19)
- HLA-B (major histocompatibility complex, class I, B)
- CCHCR1 (coiled-coil alpha-helical rod protein 1)
- NFKBIL1 (NFKB inhibitor like 1)
- C6orf15 (chromosome 6 open reading frame 15)
- HLA-C (major histocompatibility complex, class I, C)
- ATP6V1G2 (ATPase H+ transporting V1 subunit G2)

Further genes annotated to more specific terms (2):
- NRP2 (neuropilin 2)
- PARD3B (par-3 family cell polarity regulator beta)

Term: human immunodeficiency virus infectious disease
A viral infectious disease that results in destruction of immune system, leading to life-threatening opportunistic infections and cancers, has material basis in Human immunodeficiency virus 1 (Lentivirus humimdef1) or Human immunodeficiency virus 2 (Lentivirus humimdef2), which are transmitted by sexual contact, transmitted by transfer of blood, semen, vaginal fluid, pre-ejaculate, or breast milk, transmitted by congenital method, and transmitted by contaminated needles. The virus infects helper T cells (CD4+ T cells) which are directly or indirectly destroyed, macrophages, and dendritic cells. The infection has symptom diarrhea, has symptom fatigue, has symptom fever, has symptom vaginal yeast infection, has symptom headache, has symptom mouth sores, has symptom muscle aches, has symptom sore throat, and has symptom swollen lymph glands.
Identifier: DOID:526
Synonyms: HIV Infection; HIV Infections; HTLV-III Infection; HTLV III Infections; HTLV-III-LAV Infection; T lymphotropic virus type III infections, human
Parent terms: is a primary immunodeficiency disease; is a Viral Sexually Transmitted Diseases; is a Lentivirus Infections
Child terms with annotated genes: acquired immunodeficiency syndrome (9)
